Transcription factor: ZNF260 (zinc finger protein 260)
Species: Homo sapiens
Database: ChEA3 tissue library, colon
Content: genes co-expressed with the factor in samples of this tissue

Co-expressed genes (300):
ZNF772, ZNF140, ZNF566, ZNF253, ZNF570, ZNF605, CYP20A1, ZNF432, ZFP30, ZNF525, ZSCAN12, NIPSNAP3B, GPRASP2, TMEM17, ZNF160, ZNF790, MIGA1, LIMS3, ZNF808, AC129778.2, SCAF11, CTD-2245F17.3, EFCAB13, KANSL1L, RSPRY1,
ZFP69, ZNF737, ZNF540, PREPL, KRABD4, KCNAB3, DENND6A, ZNF615, ZNF470, FAR2P3, CHMP1B2P, BTBD8, MAP3K15, ULK2, FKTN, ANGEL2, SOX5, ZNF610, DEMA1, RIN2, USP16, TMEM239, PDHX, ZNF583, CCDC8,
SKIC3, SYN3, MAPDA, ZNF681, ZNF141, LIX1L, EVI5, FAAP24, PABPC5, STON2, PAPOLG, ACVR2A, GABRA3, CBR4, ZNF613, ATF7IP, ZFP14, AQP4, GSPT2, HELZ, SECISBP2L, RBM20, KCTD20, PDE8B, ZNF28,
WDR74, ZNF813, MPP4, ZNF441, FRG2C, TMEM65, COL24A1, FREM2, SLC9B1, ZNF611, ERCC4, ACSL6, INTS6, ZNF468, DUSP19, GSTM3, ADGRL3, RICTOR, ZNF320, ZNF256, MYEF2, WDR35, KCNE4, PCDHGC4, RP11-382A20.3,
CCDC127, KHDRBS3, SBF2, RP11-209A2.1, SLC47A1, ODAD1, ZNF93, ZNF573, ZNF614, OAZ3, AKT3, RNF115, POLK, PDS5B, SLC16A12, GPR155, DPY19L3, ZNF625, EFHB, NGF, RBMS3, RFTN2, SYNPO2L, ZNF529, GPALPP1,
TTC28, APH1B, DYNC2H1, TAB3, NNT, PRKD3, AP3B2, SMARCAL1, ZNF791, ZNF549, SERAC1, PHF20, DACH2, ESRRG, CHST9, ABCB5, FAM111B, ZFP82, ZNF528, ZNF80, COQ7, RP11-846F4.6, CPLANE1, ZNF816, LRP6,
ZNF22, AKAP11, SPMAP2L, ZFP37, ZNF283, RP11-730A19.5, BCLAF3, ZNF461, RNF170, NKAPL, CTD-2331H12.8, RPL37AP1, CILK1, BLTP3B, KRABD5, EEA1, CDK6, ZNF571, ATP5MGL, CDC20B, ZNF845, ZBTB38, HIGD2B, CTD-2547L16.3, DNAL1,
GABRB2, ZNF514, FARP1, LDB3, DAAM1, LMBRD2, SOS1, N4BP2, RIMKLB, VGLL3, KLHL35, ZNF850, ZNF717, LRRC2, CHML, AC136289.1, HOOK3, ZNF345, GNB4, ZNF383, SUPT20HL2, DNAJC13, HUNK, CCDC163, ZNF891,
BRWD3, RP11-541E12.1, ZNF347, NF1, FER1L5, RP11-195F19.5, CCDC88A, VPS35L, WDR17, ABRAXAS1, KLHL13, NDUFS1, EPS15P1, MRPS14, SMC2, RFESD, ZNF235, PRUNE1, UBE4B, ZNF765, AAK1, SHISA2, ZNF736, LTN1, IPO5P1,
HYCC1, CYP27C1, USF3, FGGY, UBE2F-SCLY, HAPLN2, LRRC27, PBX1, TASOR, FBXL4, USP47, AC037459.4, ZNF701, ERC1, BICC1, FRS2, FLACC1, ZNF480, IL40, ZFAND4, FDXACB1, LNPEP, TANGO6, KLF2P4, ZNF227,
EXTL1, CERT1, RRP8, ZNF569, ZDBF2, PARP11, ZNF287, CNTNAP5, IREB2, ZNF426, PPP1R3G, SESTD1, ZNF761, ELMOD3, VSTM4, DNAJC16, SEPTIN7P2, ZFYVE16, ZNF417, OVCH1, U91328.2, PTPRD, ZNF248, CA6, EPB41L4A,
ZNF551, DGKH, ZNF527, LYRM7, C2orf80, BAZ2B, RP11-174O3.3, PEAK1, MTMR2, ZNF486, EBF1, MAGI2, PHACTR2, PCDHB13, HOMER2, CHD9, WWC3, CEMIP2, FMO6P, AP000705.8, HNRNPKP4, TFDP2, CLCC1, SLC35F5, HNRNPLL
